Disease: cholecystolithiasis
Species: Rattus norvegicus
Database: Rat Genome Database disease ontology annotations
Description: Presence or formation of GALLSTONES in the GALLBLADDER.
Identifier: DOID:11151
Parent terms: is a cholelithiasis
Child terms with annotated genes: Gallstones (8)
Evidence codes: ISO sequence orthology

Genes annotated directly (2):
- Pla2g2a (phospholipase A2 group IIA): ISO PMID:9695991
- Ugt1a1 (UDP glucuronosyltransferase family 1 member A1): susceptibility, ISO PMID:18392554

Further genes annotated to more specific terms (7):
- Cck (cholecystokinin)
- Gnas (GNAS complex locus)
- Smad4 (SMAD family member 4)
- Hmgcr (3-hydroxy-3-methylglutaryl-CoA reductase)
- Abcb4 (ATP binding cassette subfamily B member 4)
- Pot1 (protection of telomeres 1)
- Abcg8 (ATP binding cassette subfamily G member 8)
